Factor: ZNF263 (zinc finger protein 263)
Organism: Homo sapiens
Source: GTRD 20.06 (part 7 of 7)
Method: at least one ChIP-seq meta-cluster of the factor in the promoter, -1000 to +100 bp from the transcription start site

Bound genes, continued:
SMAD3, SMAD3-AS1, SMAD4, SMAD5, SMAD6, SMAD7, SMAGP, SMAP1, SMAP2, SMARCA2, SMARCA4, SMARCAD1, SMARCAD1-DT, SMARCB1, SMARCC2, SMARCD1, SMARCD2, SMARCD3, SMARCE1, SMARCE1P1, SMASR, SMBD1P, SMC1A, SMC1B, SMC3,
SMC5, SMC6, SMCHD1, SMCO2, SMCO4, SMCR8, SMG1, SMG1P1, SMG1P3, SMG1P5, SMG5, SMG6, SMG7, SMG7-AS1, SMG8, SMG9, SMIM1, SMIM10, SMIM10L2A, SMIM10L2B, SMIM11P2, SMIM12, SMIM13, SMIM14, SMIM14-DT,
SMIM19, SMIM2-AS1, SMIM23, SMIM24, SMIM26, SMIM28, SMIM29, SMIM30, SMIM35, SMIM36, SMIM43, SMIM45, SMIM5, SMIM9, SMKR1, SMNDC1, SMOX, SMPD2, SMPD3, SMPD4, SMPD4BP, SMPD4P1, SMPDL3A, SMPDL3B, SMR3B,
SMS, SMTN, SMTNL2, SMUG1, SMURF2, SMYD2, SMYD3, SMYD4, SMYD5, SNAI2, SNAI3-AS1, SNAP23, SNAP25-AS1, SNAP29, SNAP47, SNAP91, SNAPC1, SNAPC3, SNAPC4, SNAPC5, SNAPIN, SNCA, SNCAIP-AS3, SND1, SNED1,
SNF8, SNHG1, SNHG10, SNHG11, SNHG12, SNHG16, SNHG17, SNHG19, SNHG20, SNHG21, SNHG25, SNHG26, SNHG31, SNHG32, SNHG33, SNHG35, SNHG4, SNHG5, SNORA11F, SNORA13, SNORA14B, SNORA16A, SNORA21, SNORA22, SNORA24B,
SNORA35, SNORA36C, SNORA47, SNORA50C, SNORA54, SNORA56, SNORA57, SNORA59A, SNORA63, SNORA68, SNORA68B, SNORA70, SNORA71A, SNORA71D, SNORA71E, SNORA77B, SNORA78, SNORA7A, SNORA9, SNORD101, SNORD104, SNORD114-20, SNORD114-31, SNORD115-20, SNORD115-27,
SNORD115-36, SNORD117, SNORD118, SNORD124, SNORD13, SNORD13P3, SNORD14D, SNORD14E, SNORD19, SNORD2, SNORD24, SNORD25, SNORD26, SNORD27, SNORD36A, SNORD36C, SNORD37, SNORD45A, SNORD45C, SNORD46, SNORD48, SNORD50B, SNORD52, SNORD54, SNORD55,
SNORD58A, SNORD58B, SNORD59A, SNORD60, SNORD62B, SNORD63, SNORD66, SNORD77B, SNORD82, SNORD84, SNORD94, SNPH, SNRK, SNRNP25, SNRNP27, SNRNP35, SNRNP48, SNRNP70, SNRPA, SNRPA1, SNRPA1-DT, SNRPB, SNRPB2, SNRPBP1, SNRPC,
SNRPD1, SNRPD2, SNRPD3, SNRPE, SNRPF, SNRPF-DT, SNRPG, SNTB1, SNTB2, SNTG2, SNU13, SNX1, SNX10, SNX10-AS1, SNX11, SNX12, SNX13, SNX14, SNX15, SNX16, SNX17, SNX19, SNX2, SNX21, SNX24,
SNX25, SNX27, SNX3, SNX30, SNX30-DT, SNX31, SNX33, SNX4, SNX5, SNX6, SNX8, SNX9, SOAT1, SOAT2, SOBP, SOCS2, SOCS2-AS1, SOCS3, SOCS4, SOCS7, SOD1, SOD1P3, SOD2, SOD3, SOFU1,
SON, SORBS1, SORBS2, SORBS2-AS1, SORBS3, SORCS1, SORCS2, SORD, SORL1-AS1, SORT1, SOS1, SOS2, SOWAHC, SOWAHD, SOX13, SOX18, SOX2-OT, SOX3, SOX6, SOX7-AS1, SP1, SP2, SP3, SP6, SP7,
SP9, SPACA6, SPACA6-AS1, SPACA9, SPAG1, SPAG16, SPAG17, SPAG4, SPAG5, SPAG7, SPAG8, SPAG9, SPAST, SPATA1, SPATA13, SPATA17, SPATA2, SPATA20, SPATA21, SPATA24, SPATA2L, SPATA33, SPATA4, SPATA41, SPATA42,
SPATA46, SPATA7, SPATA8-AS1, SPATA9, SPATC1L, SPATS1, SPATS2, SPATS2L, SPC25, SPCS1, SPCS2, SPDEF, SPDL1, SPDYC, SPDYE4, SPECC1, SPEF1, SPEF2, SPEG, SPEM1, SPEN, SPEN-AS1, SPESP1, SPG11, SPG21,
SPHK1, SPHK2, SPICE1, SPIDR, SPIN1, SPIN2B, SPIN3, SPIN4, SPINK2, SPINT1, SPINT1-AS1, SPINT2, SPIRE1, SPIRE2, SPMIP3, SPMIP4, SPMIP8, SPNS1, SPNS2, SPNS3, SPO11, SPOCD1, SPOCK1, SPOCK2, SPOCK3,
SPON1, SPON2, SPOP, SPOPL, SPOUT1, SPP2, SPPL2A, SPPL2B, SPPL3, SPRED1, SPRED2, SPRING1, SPRR2C, SPRTN, SPRY1, SPRY2, SPRY3, SPRYD3, SPRYD4, SPRYD7, SPSB1, SPSB3, SPSB4, SPTAN1, SPTB,
SPTBN1, SPTBN4, SPTBN5, SPTLC1P1, SPTSSA, SPTSSB, SPTY2D1, SQLE, SQSTM1, SRA1, SRBD1, SRC, SRCAP, SRCIN1, SRD5A1, SRD5A2, SRD5A3, SRD5A3-AS1, SREBF1, SREBF2, SREK1, SREK1IP1, SRF, SRFBP1, SRGAP1,
SRGAP2, SRGAP3, SRGAP3-AS4, SRI, SRM, SRP14, SRP14-DT, SRP14P3, SRP19, SRP54, SRP68, SRP72, SRP72P2, SRP9, SRPK1, SRPK2, SRPK3, SRPRA, SRPRB, SRPX, SRR, SRRM1, SRRM2, SRRM3, SRRT,
SRSF1, SRSF10, SRSF11, SRSF2, SRSF3, SRSF4, SRSF5, SRSF6, SRSF7, SRSF8, SRSF9, SS18, SS18L1, SSB, SSBL5P, SSBP1, SSBP2, SSBP3, SSBP4, SSC5D, SSH1, SSH2, SSH3, SSNA1, SSPN-AS1,
SSPOP, SSR1, SSR3, SSR4, SSR4P1, SST, SSTR3, SSTR5, SSTR5-AS1, SSU72, SSU72-AS1, SSU72P1, SSUH2, SSX2IP, SSX5, ST13, ST13P20, ST14, ST20, ST20-MTHFS, ST3GAL1, ST3GAL2, ST3GAL3, ST3GAL4, ST3GAL5,
ST3GAL6, ST6GAL1, ST6GAL2, ST6GALNAC1, ST6GALNAC2, ST6GALNAC2P1, ST6GALNAC4, ST6GALNAC6, ST6GALNAC6-1, ST7-OT4, ST7L, ST8SIA1, STAC2, STAG1, STAG2, STAG3, STAG3L4, STAG3L5P, STAM, STAM-DT, STAM2, STAMBP, STAMBPL1, STAP2, STAR,
STARD10, STARD13, STARD13-AS, STARD3, STARD3NL, STARD4, STARD4-AS1, STARD5, STARD6, STARD7, STARD8, STAT1, STAT2, STAT3, STAT5A, STAT6, STAU2, STC2, STEAP1, STEAP2, STEAP2-AS1, STEAP3, STEAP3-AS1, STEEP1, STIL,
STIM1, STIM1-AS1, STIM2, STIMATE, STIMATE-MUSTN1, STIP1, STK10, STK11, STK11IP, STK16, STK17A, STK17B, STK24, STK25, STK26, STK3, STK31, STK32A, STK32B, STK32C, STK33, STK36, STK38L, STK40, STKLD1,
STMN1, STMN3, STMND1, STN1, STOM, STOML1, STOML2, STON1, STON1-GTF2A1L, STON2, STOX1, STOX2, STPG1, STPG2, STPG3, STRA6, STRADA, STRADB, STRBP, STRIP1, STRN, STRN4, STT3A, STT3A-AS1, STT3B,
STUB1, STUB1-DT, STUM, STX11, STX12, STX16, STX16-NPEPL1, STX18, STX18-AS1, STX1A, STX1B, STX2, STX3, STX4, STX5, STX5-DT, STX8, STXBP2, STXBP3, STXBP4, STXBP5, STXBP5-AS1, STXBP5L, STXBP6, STYX,
STYXL1, SUB1, SUCLA2, SUCLA2-AS1, SUCLG2, SUCLG2-DT, SUCO, SUDS3, SUGCT, SUGP2, SUGT1, SUGT1-DT, SUGT1P3, SUGT1P4-STRA6LP, SUGT1P4-STRA6LP-CCDC180, SULF1, SULF2, SULT1A1, SULT1A2, SULT1C2, SULT1C4, SULT2B1, SULT4A1, SULT6B1, SUMF2,
SUMO1, SUMO3, SUMO4, SUN1, SUN2, SUN3, SUPT16H, SUPT3H, SUPT4H1, SUPT5H, SUPT6H, SUPT7L, SUPV3L1, SURF1, SURF2, SURF4, SUSD1, SUSD2, SUSD4, SUSD5, SUSD6, SUV39H2, SUZ12, SV2B, SV2C,
SVBP, SVEP1, SVIL, SVIL-AS1, SVIP, SVOP, SVOPL, SWI5, SWSAP1, SWT1, SYAP1, SYBU, SYCE2, SYCE3, SYCN, SYCP2, SYDE2, SYF2, SYK, SYMPK, SYN1, SYN3, SYNC, SYNCRIP, SYNCRIPP1,
SYNE1, SYNE2, SYNE3, SYNGAP1, SYNGR1, SYNGR3, SYNGR4, SYNJ1, SYNJ2, SYNJ2-IT1, SYNPO, SYNPO2, SYNPO2L, SYNPO2L-AS1, SYP, SYS1, SYS1-DBNDD2, SYT11, SYT13, SYT14, SYT16, SYT17, SYT2, SYT3, SYT4,
SYT6, SYT7, SYTL1, SYTL4, SYVN1, SZRD1, SZT2, TAB1, TAB2, TAB3, TAC1, TACC1, TACC2, TACC3, TACO1, TACR1, TACR2, TADA1, TADA2A, TADA2B, TADA3, TAF10, TAF11, TAF12, TAF13,
TAF15, TAF1B, TAF1D, TAF2, TAF4, TAF4B, TAF5, TAF5L, TAF6, TAF6L, TAF7, TAF8, TAF9, TAF9B, TAF9BP2, TAFA2, TAFA5, TAGAP-AS1, TAGLN2, TAL1, TALDO1, TAMM41, TANC1, TANC2, TANGO2,
TANGO6, TANK, TAOK1, TAOK2, TAOK3, TAP1, TAP2, TAPBP, TAPBPL, TAPT1, TARBP1, TARDBP, TARID, TARS1, TARS2, TARS3, TAS1R1, TAS1R3, TAS2R41, TAS2R62P, TAS2R6P, TASOR, TASOR2, TATDN1, TATDN2,
TATDN3, TAX1BP1, TAX1BP1-AS1, TBATA, TBC1D1, TBC1D10A, TBC1D10B, TBC1D12, TBC1D13, TBC1D15, TBC1D16, TBC1D17, TBC1D19, TBC1D2, TBC1D21, TBC1D22A, TBC1D22B, TBC1D23, TBC1D24, TBC1D26, TBC1D28, TBC1D2B, TBC1D30, TBC1D31, TBC1D32,
TBC1D3P5, TBC1D4, TBC1D5, TBC1D8, TBC1D8-AS1, TBC1D9, TBC1D9B, TBCA, TBCB, TBCCD1, TBCD, TBCEL, TBK1, TBKBP1, TBL1X, TBL1XR1, TBL2, TBL3, TBP, TBPL1, TBR1, TBX1, TBX19, TBX2, TBX20,
TBX3, TBX6, TBXAS1, TC2N, TCAF1, TCAIM, TCAM1P, TCEA2, TCEA3, TCEAL3, TCEAL4, TCEAL9, TCEANC, TCEANC2, TCERG1, TCF12, TCF25, TCF3, TCF4, TCF4-AS1, TCF7, TCF7L1, TCF7L2, TCHP, TCIRG1,
TCL1A, TCL1B, TCN2, TCOF1, TCP1, TCP10L, TCP11, TCP11L1, TCP11L2, TCTA, TCTN1, TCTN3, TDG, TDH, TDH-AS1, TDO2, TDP1, TDP2, TDRD10, TDRD15, TDRD3, TDRD6, TDRD6-AS1, TDRD7, TDRG1,
TDRKH, TDRP, TEAD1, TEAD2, TEAD3, TEAD4, TEC, TECPR1, TECPR2, TECR, TEDC1, TEF, TEFM, TEKT3, TEKTIP1, TELO2, TEN1-CDK3, TENM2, TENM3, TENM4, TENT2, TENT4A, TENT4B, TENT5A, TENT5B,
TENT5C, TENT5C-DT, TEP1, TEPSIN, TERF1, TERF2, TERLR1, TES, TESC, TESK1, TESK2, TESMIN, TESPA1, TET1, TET2, TET3, TEX10, TEX11, TEX13B, TEX14, TEX14BP, TEX19, TEX2, TEX261, TEX30,
TEX38, TEX41, TEX48, TEX56P, TEX9, TFAM, TFAP2A, TFAP2E, TFAP4, TFB1M, TFB2M, TFB2MP1, TFDP1, TFDP2, TFE3, TFEB, TFEC, TFF3, TFG, TFIP11, TFIP11-DT, TFPI2, TFPT, TFR2, TFRC,
TGFA, TGFB1I1, TGFB2, TGFB3, TGFBI, TGFBR1, TGFBR3L, TGFBRAP1, TGIF1, TGIF2, TGIF2-RAB5IF, TGILR, TGM2, TGM5, TGM7, TGOLN2, TGS1, TH, TH2LCRR, THADA, THAP1, THAP10, THAP12, THAP12P3, THAP2,
THAP3, THAP4, THAP5, THAP6, THAP7, THAP7-AS1, THAP8, THAP9-AS1, THBD, THBS1, THBS2, THBS3, THBS3-AS1, THBS4, THBS4-AS1, THEM4, THEM6, THNSL1, THNSL2, THOC1, THOC2, THOC6, THOC7, THOP1, THRA,
THRB, THSD4, THSD7B, THTPA, THUMPD1, THUMPD2, THUMPD3, THUMPD3-AS1, THYN1, TIA1, TIAL1, TIAM1, TIAM2, TICAM1, TICAM2, TICRR, TIE1, TIFA, TIFAB-AS1, TIGAR, TIGD1, TIGD2, TIGD3, TIGD4, TIGD5,
TIGD6, TIGD7, TILRLS, TIMCC, TIMM10, TIMM10B, TIMM13, TIMM17A, TIMM21, TIMM22, TIMM23B, TIMM44, TIMM50, TIMM9, TIMMDC1, TIMP1, TINAGL1, TINCR, TIPARP, TIPE2, TIPE3, TIPIN, TIPRL, TIRAP, TJAP1,
TJP1, TJP2, TJP3, TK2, TKFC, TKT, TKTL1, TLCD1, TLCD3A, TLCD3B, TLCD5, TLDC2, TLE1, TLE2, TLE3, TLE4, TLE5, TLE6, TLK1, TLK2, TLL2, TLN1, TLN2, TLNRD1, TLR4,
TLR5, TLR9, TLX3, TM2D1, TM2D2, TM2D3, TM4SF19, TM4SF19-AS1, TM6SF1, TM6SF2, TM7SF2, TM7SF3, TM9SF3, TM9SF4, TMA16, TMBIM1, TMBIM4, TMBIM6, TMC3, TMC4, TMC6, TMC7, TMC8, TMCC1, TMCC1-DT,
TMCC2, TMCC3, TMCO1, TMCO4, TMED1, TMED2, TMED3, TMED5, TMED7, TMED7-TICAM2, TMED8, TMED9, TMEFF2, TMEM100, TMEM101, TMEM105, TMEM106B, TMEM106C, TMEM109-DT, TMEM11, TMEM11-DT, TMEM115, TMEM116, TMEM119, TMEM120A,
TMEM120B, TMEM121, TMEM121B, TMEM123, TMEM123-DT, TMEM125, TMEM126A, TMEM126B, TMEM127, TMEM128, TMEM129, TMEM130, TMEM131, TMEM131L, TMEM132A, TMEM132B, TMEM132D-AS1, TMEM132E, TMEM132E-DT, TMEM135, TMEM138, TMEM141, TMEM143, TMEM144, TMEM145,
TMEM14A, TMEM14C, TMEM150A, TMEM150C, TMEM154, TMEM161A, TMEM161B, TMEM161B-DT, TMEM164, TMEM165, TMEM167A, TMEM167B, TMEM168, TMEM169, TMEM17, TMEM170A, TMEM170B, TMEM175, TMEM176A, TMEM176B, TMEM177, TMEM178A, TMEM179, TMEM179B, TMEM18,
TMEM18-DT, TMEM182, TMEM183A, TMEM183AP2, TMEM184A, TMEM184B, TMEM184C, TMEM185A, TMEM186, TMEM190, TMEM191A, TMEM191B, TMEM198, TMEM198B, TMEM200A, TMEM200B, TMEM203, TMEM205, TMEM208, TMEM209, TMEM212, TMEM214, TMEM215, TMEM216, TMEM217,
TMEM218, TMEM219, TMEM220, TMEM220-AS1, TMEM222, TMEM223, TMEM229B, TMEM230, TMEM231, TMEM232, TMEM234, TMEM235, TMEM237, TMEM238L, TMEM242, TMEM243, TMEM245, TMEM248, TMEM25, TMEM250, TMEM253, TMEM254, TMEM255A, TMEM256, TMEM258,
TMEM259, TMEM26, TMEM26-AS1, TMEM260, TMEM263, TMEM263-DT, TMEM265, TMEM266, TMEM267, TMEM268, TMEM273, TMEM274P, TMEM275, TMEM277P, TMEM278, TMEM30A-DT, TMEM35B, TMEM37, TMEM39A, TMEM39B, TMEM40, TMEM41A, TMEM42, TMEM44, TMEM45A,
TMEM50A, TMEM50B, TMEM51, TMEM51-AS1, TMEM51-AS2, TMEM54, TMEM59L, TMEM60, TMEM61, TMEM62, TMEM63A, TMEM63B, TMEM63C, TMEM64, TMEM65, TMEM67, TMEM68, TMEM69, TMEM70, TMEM72, TMEM72-AS1, TMEM74, TMEM74B, TMEM78, TMEM79,
TMEM80, TMEM82, TMEM87A, TMEM87B, TMEM89, TMEM9, TMEM91, TMEM92, TMEM94, TMEM97, TMEM98, TMEM9B, TMIGD3, TMLHE, TMOD1, TMOD3, TMOD4, TMPO, TMPO-AS1, TMPOP2, TMPPE, TMPRSS11A, TMPRSS11CP, TMPRSS3, TMPRSS4,
TMPRSS9, TMSB10, TMSB15B, TMSB4X, TMSB4XP4, TMT1B, TMTC1, TMTC2, TMUB1, TMUB2, TMX1, TMX2, TMX2-CTNND1, TMX3, TMX4, TNC, TNFAIP1, TNFAIP3, TNFAIP8, TNFRSF10A, TNFRSF10A-DT, TNFRSF10B-AS1, TNFRSF10C, TNFRSF10D, TNFRSF11B,
TNFRSF13C, TNFRSF14, TNFRSF17, TNFRSF1A, TNFRSF1B, TNFRSF21, TNFRSF25, TNFRSF4, TNFRSF8, TNFRSF9, TNFSF12, TNFSF13, TNIK, TNIP1, TNIP2, TNK2, TNKS, TNKS2-DT, TNMD, TNN, TNNC2, TNNI1, TNNI3, TNNT1, TNNT2,
TNNT3, TNPO1, TNPO1P1, TNPO2, TNRC18, TNRC6A, TNRC6B, TNRC6C, TNS1, TNS2, TNS3, TNXB, TOB1, TOB1-AS1, TOB2, TOE1, TOGARAM1, TOLLIP, TOM1, TOM1L1, TOM1L2, TOMM20, TOMM20L, TOMM34, TOMM40,
TOMM5, TOMM6, TOMM7, TOP1, TOP1MT, TOP3A, TOP3B, TOP6BL, TOPAZ1, TOPBP1, TOR1A, TOR1AIP1, TOR1AIP2, TOR1B, TOR2A, TOR3A, TOX, TOX-DT, TP53, TP53BP1, TP53BP2, TP53I11, TP53I13, TP53INP1, TP53INP2,
TP53RK, TP53TG5, TP73, TPBGL, TPCN1, TPCN2, TPD52, TPD52L1, TPD52L2, TPGS2, TPH2, TPI1, TPI1P2, TPK1, TPM1, TPM2, TPM3, TPM3P9, TPM4, TPMT, TPP1, TPP2, TPPP3, TPR, TPRA1,
TPRG1L, TPRG1LP1, TPRKB, TPRKBP2, TPRN, TPRXL, TPST2, TPT1, TPT1P5, TPTEP1, TRA2A, TRA2B, TRABD, TRABD2B, TRADD, TRAF3IP2, TRAF3IP2-AS1, TRAF3IP3, TRAF4, TRAF5, TRAF6, TRAF7, TRAFD1, TRAIP, TRAJ32,
TRAJ34, TRAJ37, TRAJ59, TRAJ60, TRAJ7, TRAK1, TRAK2, TRAM1, TRAM2, TRAM2-AS1, TRAP1, TRAPPC1, TRAPPC10, TRAPPC11, TRAPPC12, TRAPPC13, TRAPPC14, TRAPPC2, TRAPPC2L, TRAPPC3, TRAPPC4, TRAPPC5, TRAPPC6A, TRAPPC6B, TRAPPC8,
TRAPPC9, TRARG1, TRAV1-1, TRAV1-2, TRAV12-2, TRAV13-1, TRAV25, TRAV3, TRAV38-2DV8, TRAV6, TRAV8-2, TRAV8-4, TRAV8-6, TRBC2, TRBJ1-6, TRBV10-1, TRBV11-1, TRBV13, TRBV14, TRBV20-1, TRBV20OR9-2, TRBV23-1, TRBV24-1, TRBV28, TRBV3-1,
TRBV4-1, TRBV4-2, TRBV5-1, TRBV5-3, TRBV5-4, TRBV5-5, TRBV5-6, TRBV6-8, TRBV7-1, TRBV7-3, TRBV7-4, TRBV7-5, TRBV7-7, TRBV9, TRCR1, TRD-AS1, TRDJ3, TRDMT1, TREH, TREM1, TREML2, TRERF1, TRG-AS1, TRGJP1, TRGV1,
TRGV2, TRGV3, TRGV4, TRGV5, TRGV5P, TRGV7, TRGV8, TRGV9, TRGVB, TRHDE, TRIAP1, TRIB1, TRIB2, TRIB3, TRIDDENT, TRIM10, TRIM11, TRIM14, TRIM15, TRIM16L, TRIM17, TRIM2, TRIM21, TRIM23, TRIM24,
TRIM25, TRIM26, TRIM27, TRIM28, TRIM29, TRIM3, TRIM32, TRIM33, TRIM35, TRIM36, TRIM37, TRIM39, TRIM4, TRIM40, TRIM41, TRIM45, TRIM46, TRIM47, TRIM5, TRIM52, TRIM58, TRIM59, TRIM59-IFT80, TRIM6, TRIM6-TRIM34,
TRIM62, TRIM63, TRIM65, TRIM66, TRIM67, TRIM68, TRIM69, TRIM7, TRIM71, TRIM8, TRIM9, TRIML1, TRIO, TRIP10, TRIP12, TRIP4, TRIP6, TRIQK, TRIR, TRIT1, TRMT1, TRMT10C, TRMT11, TRMT112, TRMT13,
TRMT1L, TRMT2A, TRMT44, TRMT5, TRMT6, TRMT61B, TRMU, TRNAU1AP, TRNP1, TRNT1, TRO, TROAP, TRPA1, TRPC1, TRPC2, TRPC4, TRPC4AP, TRPC6, TRPC7, TRPC7-AS1, TRPM2, TRPM3, TRPM4, TRPM7, TRPT1,
TRPV2, TRPV3, TRPV4, TRPV6, TRUB2, TSACC, TSC1, TSC2, TSC22D1, TSC22D1-AS1, TSC22D3, TSC22D4, TSEN15, TSEN2, TSEN34, TSEN54, TSFM, TSGA10, TSHR, TSHZ1, TSHZ3, TSLIG1, TSLIG2, TSLIG3B, TSLIG3C,
TSLP, TSN, TSNARE1, TSNAX, TSNAX-DISC1, TSNAX-DT, TSNAXIP1, TSPAN1, TSPAN12, TSPAN14, TSPAN17, TSPAN18, TSPAN2, TSPAN31, TSPAN32, TSPAN33, TSPAN4, TSPAN5, TSPAN9, TSPEAR-AS1, TSPO, TSPOAP1, TSPOAP1-AS1, TSPYL4, TSR1,
TSR2, TSR3, TSSC4, TSSK3, TST, TSTD1, TSTD2, TSTD3, TTBK1, TTBK2, TTC1, TTC12, TTC12-DT, TTC14, TTC14-DT, TTC16, TTC17, TTC21A, TTC21B, TTC22, TTC23, TTC23L, TTC23L-AS1, TTC24, TTC27,
TTC28-AS1, TTC29, TTC3, TTC31, TTC32, TTC33, TTC36, TTC36-AS1, TTC38, TTC39A, TTC39A-AS1, TTC39B, TTC39C, TTC39DP, TTC4, TTC41P, TTC5, TTC7A, TTC7B, TTC8, TTC9, TTC9-DT, TTC9C, TTF1, TTF2,
TTI2, TTK, TTL, TTLL1, TTLL1-AS1, TTLL10, TTLL11, TTLL12, TTLL3, TTLL5, TTLL7, TTLL9, TTPA, TTPAL, TTYH1, TTYH2, TUB, TUBA1A, TUBA1B, TUBA1C, TUBA3FP, TUBA4A, TUBAP11, TUBAP12, TUBAP14,
TUBB1, TUBB2A, TUBB2B, TUBB3, TUBB4A, TUBB4B, TUBB4BP8, TUBB8P5, TUBB8P6, TUBBP9, TUBD1, TUBE1, TUBG1, TUBG2, TUBGCP2, TUBGCP3, TUBGCP5, TUBGCP6, TUFMP1, TUG1, TULP1, TULP2, TULP3, TULP4, TUSC1,
TUSC2, TUSC3, TUT1, TUT4, TUT7, TVP23B, TWF2, TWIST1, TWNK, TWSG1, TWSG1-DT, TXLNA, TXLNG, TXNDC11, TXNDC12, TXNDC15, TXNDC16, TXNDC17, TXNDC2, TXNDC5, TXNDC9, TXNIP, TXNL1, TXNL4A, TXNL4B,
TXNRD1, TXNRD2, TYK2, TYMS, TYRO3, TYW1, TYW1B, TYW3, TYW5, TZMP1, U2AF2, U2SURP, U2SURP-AS1, U47924.2, U62317.3, U62631.1, U8, UACA, UAP1, UAP1L1, UBA1, UBA2, UBA5, UBA52, UBA52P9,
UBA6, UBA6-DT, UBA7, UBAC1, UBAC2, UBALD1, UBAP1, UBAP1L, UBAP2, UBAP2L, UBASH3B, UBB, UBC, UBE2B, UBE2CP2, UBE2D1, UBE2D2, UBE2D3, UBE2D4, UBE2E1, UBE2E2-DT, UBE2E3, UBE2F, UBE2G1, UBE2G2,
UBE2H, UBE2I, UBE2I-AS1, UBE2J2, UBE2K, UBE2L3, UBE2L5, UBE2L6, UBE2M, UBE2N, UBE2O, UBE2Q1, UBE2Q2, UBE2Q2P1, UBE2Q2P9, UBE2R2, UBE2R2-AS1, UBE2T, UBE2U, UBE2V1P4, UBE2V2, UBE2Z, UBE3A, UBE3B, UBE3C,
UBE4A, UBE4B, UBFD1, UBIAD1, UBL4A, UBL5, UBLCP1, UBN1, UBN2, UBOX5, UBP1, UBQLN1-AS1, UBQLN2, UBQLN4, UBR1, UBR3, UBR4, UBR5, UBR7, UBTD1, UBTD2, UBTF, UBXN1, UBXN10, UBXN10-AS1,
UBXN11, UBXN2A, UBXN2B, UBXN4, UBXN6, UBXN8, UCHL5, UCK2, UCKL1, UCMA, UCN3, UCP1, UCP2, UCP3, UEVLD, UFC1, UFD1, UFD1-AS1, UFSP1, UFSP2, UGCG, UGDH, UGDH-AS1, UGGT1, UGGT2,
UGT1A11P, UGT1A12P, UGT1A4, UGT1A6, UGT3A2, UGT8, UHMK1, UIMC1, ULBP1, ULBP2, ULBP3, ULK3, ULK4, UMAD1, UMODL1, UMODL1-AS1, UMPS, UNC119, UNC119B, UNC13A, UNC13B, UNC13D, UNC45A, UNC50, UNC5B,
UNC5B-AS1, UNC5C, UNC5CL, UNC79, UNC80, UNC93A, UNC93B1, UNCX, UNG, UNK, UNKL, UPF1, UPF3A, UPF3B, UPK2, UPK3B, UPP2, UQCC1, UQCC2, UQCC3, UQCC5, UQCC6, UQCR10, UQCR11, UQCRB,
UQCRC1, UQCRC2, UQCRC2P1, UQCRFS1-DT, UQCRH, UQCRQ, URAHP, URB1, URB2, URGCP, URI1, UROD, UROS, USB1, USE1, USF1, USF1P1, USF2, USH1C, USHBP1, USP1, USP10, USP13, USP14, USP15,
USP19, USP2, USP2-AS1, USP20, USP21, USP22, USP24, USP25, USP28, USP3, USP3-AS1, USP30, USP31, USP32, USP33, USP34, USP34-DT, USP35, USP36, USP37, USP38, USP38-DT, USP39, USP4, USP40,
USP41P, USP42, USP46, USP46-DT, USP47, USP48, USP49, USP51, USP54, USP7, USP7-AS1, USP8, USP9X, USPL1, UST, UTP11, UTP14A, UTP15, UTP20, UTP25, UTP4, UTP6, UTRN, UTS2B, UVSSA,
UXS1, UXT, UXT-AS1, VAC14, VAMP4, VAMP7, VANGL1, VANGL2, VAPA, VARS1, VARS2, VASH1, VASP, VAT1, Vault, Vault-3, VAV1, VAV2, VAV3, VAX2, VCAN, VCF1, VCP, VCPIP1, VCPKMT,
VDAC1, VDAC2, VDAC3, VDR, VEGFA, VEGFD, VEPH1, VEZF1, VEZT, VGF, VGLL2, VGLL3, VGLL4, VHL, VIL1, VILL, VIM, VIPR1, VIRMA, VIRMA-DT, VKORC1, VLDLR, VLDLR-AS1, VMA12, VMA21,
VMA22, VMP1, VN1R103P, VN1R65P, VN2R10P, VOPP1, VPS11, VPS13A, VPS13A-AS1, VPS13B-DT, VPS13D, VPS16, VPS25, VPS26A, VPS26B, VPS26C, VPS28, VPS29, VPS33A, VPS33B-DT, VPS35, VPS35L, VPS36, VPS37C, VPS37D,
VPS39, VPS41, VPS45, VPS4A, VPS4B, VPS50, VPS51, VPS52, VPS53, VPS54, VPS72, VPS8, VPS9D1, VPS9D1-AS1, VRK1, VRK2, VRK3, VRTN, VSIG1, VSIG10, VSIG10L, VSIR, VSNL1, VSTM2A, VSTM2B,
VSTM2B-DT, VSTM2L, VTA1, VTI1A, VTI1B, VTRNA1-1, VTRNA1-2, VTRNA1-3, VTRNA2-1, VTRNA2-2P, VWA1, VWA3B, VWA5A, VWA5B2, VWA7, VWA8, VWA8-AS1, VWC2L, VWCE, VWDE, VXN, WAC, WAPL, WAPL-DT, WARS1,
WARS2-AS1, WAS, WASF1, WASF2, WASF3, WASHC2A, WASHC2C, WASHC2FP, WASHC4, WASHC5, WASL-DT, WBP1, WBP11, WBP2, WBP4, WDCP, WDFY1, WDFY2, WDFY3, WDFY3-AS2, WDFY4, WDHD1, WDPCP, WDR1, WDR11,
WDR11-DT, WDR12, WDR13, WDR17, WDR18, WDR19, WDR20, WDR24, WDR25, WDR26, WDR27, WDR3, WDR31, WDR33, WDR35-DT, WDR36, WDR37, WDR38, WDR4, WDR41, WDR43, WDR44, WDR45, WDR45B, WDR46,
WDR47, WDR53, WDR55, WDR59, WDR6, WDR62, WDR64, WDR7, WDR70, WDR73, WDR76, WDR77, WDR82, WDR83, WDR83OS, WDR86, WDR87, WDR87BP, WDR90, WDR91, WDR93, WDR97, WDSUB1, WDTC1, WEE1,
WEE2-AS1, WFDC21P, WFDC3, WFDC6, WHAMM, WHR1, WHRN, WHSC1L2P, WIF1, WIPF1, WIPF2, WIPI1, WIPI2, WIZ, WNK1, WNK2, WNK4, WNT10A, WNT10B, WNT11, WNT16, WNT2B, WNT3, WNT4, WNT5A,
WNT5A-AS1, WNT8A, WNT9A, WNT9B, WRAP53, WRAP73, WRNIP1, WSB1, WSB2, WSCD1, WSCD2, WSPAR, WT1, WT1-AS, WTAP, WWC1, WWC2, WWC2-AS1, WWC2-AS2, WWC3, WWOX, WWP1, WWP1-AS1, WWP2, WWTR1,
WWTR1-AS1, XAF1, XAGE5, XBP1, XIAP, XIAPP3, XIST, XKR4, XKR4-AS1, XKR8, XKR9, XPA, XPC, XPNPEP1, XPNPEP2, XPNPEP3, XPO1, XPO4, XPO5, XPO6, XPO7, XPOT, XPOTP1, XRCC2, XRCC3,
XRCC4, XRCC5, XRCC6P3, XRCC6P4, XRN2, XRRA1, XTBD1, XTBD1P3, XXYLT1, XXYLT1-AS1, XYLB, XYLT1, XYLT2, YAF2, YAP1P1, YBEY, YBX1, YBX1P7, YBX3, YEATS2, YEATS4, YES1, YIF1A, YIF1B, YIPF1,
YIPF2, YIPF3, YIPF4, YIPF5, YIPF6, YIPF7, YJU2, YJU2B, YKT6, YLPM1, YME1L1, YOD1, YPEL1, YPEL4, YPEL5, YTHDC1, YTHDC2, YTHDF1, YTHDF2, YTHDF3, YWHAB, YWHAE, YWHAG, YWHAH, YWHAQ,
YWHAZ, YY1, YY1AP1, Y_RNA, Z69733.1, Z82214.1, Z82244.2, Z83818.2, Z93930.2, Z94721.1, Z95114.4, Z97200.1, Z97205.2, Z97653.1, Z98752.4, Z98884.1, Z99572.1, Z99716.1, Z99774.1, Z99943.1, ZAP70, ZBBX, ZBED11, ZBED4, ZBED5,
ZBED5-AS1, ZBED6, ZBED8, ZBED8L, ZBP1, ZBTB1, ZBTB10, ZBTB11, ZBTB12, ZBTB14, ZBTB17, ZBTB18, ZBTB20, ZBTB21, ZBTB22, ZBTB25, ZBTB3, ZBTB32, ZBTB33, ZBTB34, ZBTB35, ZBTB37, ZBTB38, ZBTB4, ZBTB40,
ZBTB41, ZBTB44, ZBTB45, ZBTB47, ZBTB48, ZBTB49, ZBTB6, ZBTB7A, ZBTB7C, ZBTB9, ZC2HC1C, ZC3H10, ZC3H11A, ZC3H12A, ZC3H12C, ZC3H12D, ZC3H14, ZC3H18, ZC3H3, ZC3H4, ZC3H6, ZC3H7A, ZC3H7B, ZC3HC1, ZCCHC14,
ZCCHC17, ZCCHC18, ZCCHC2, ZCCHC24, ZCCHC4, ZCCHC7, ZCCHC8, ZCCHC9, ZCRB1, ZCWPW1, ZCWPW2, ZDHHC12, ZDHHC14, ZDHHC16, ZDHHC17, ZDHHC1P1, ZDHHC2, ZDHHC20, ZDHHC22, ZDHHC24, ZDHHC3, ZDHHC4, ZDHHC5, ZDHHC6, ZDHHC7,
ZDHHC8, ZDHHC8BP, ZEB1, ZEB1-AS1, ZEB2, ZEB2-AS1, ZER1, ZFAND1, ZFAND2A, ZFAND2A-DT, ZFAND2B, ZFAND3, ZFAND3-DT, ZFAND5, ZFAND6, ZFAT, ZFHX2, ZFHX3, ZFHX4, ZFP1, ZFP30, ZFP36, ZFP36L1, ZFP41, ZFP42,
ZFP62, ZFP69B, ZFP90, ZFPM1-AS1, ZFPM2, ZFR, ZFTA, ZFTRAF1, ZFX, ZFX-AS1, ZFYVE1, ZFYVE16, ZFYVE19, ZFYVE21, ZFYVE26, ZFYVE27, ZFYVE28, ZFYVE9, ZFYVE9P1, ZGPAT, ZGRF1, ZHX1, ZHX1-C8orf76, ZHX2, ZHX3,
ZIC2, ZIK1, ZIM2-AS1, ZKSCAN1, ZKSCAN2, ZKSCAN4, ZKSCAN8, ZMAT1, ZMAT5, ZMIZ1, ZMIZ1-AS1, ZMIZ2, ZMPSTE24, ZMYM3, ZMYM4, ZMYM5, ZMYM6, ZMYND10, ZMYND11, ZMYND12, ZMYND15, ZMYND8, ZNF10, ZNF100, ZNF101,
ZNF107, ZNF112, ZNF12, ZNF133, ZNF134, ZNF136, ZNF14, ZNF140, ZNF143, ZNF143-AS1, ZNF146, ZNF148, ZNF155, ZNF16, ZNF160, ZNF165, ZNF175, ZNF180, ZNF181, ZNF184, ZNF185, ZNF19, ZNF195, ZNF2, ZNF200,
ZNF202, ZNF205, ZNF207, ZNF211, ZNF212, ZNF213, ZNF213-AS1, ZNF214, ZNF217, ZNF219, ZNF22, ZNF22-AS1, ZNF221, ZNF224, ZNF225, ZNF225-AS1, ZNF23, ZNF230, ZNF230-DT, ZNF232, ZNF232-AS1, ZNF233, ZNF234, ZNF235, ZNF236,
ZNF239, ZNF24, ZNF25, ZNF25-DT, ZNF250, ZNF251, ZNF252P, ZNF253, ZNF254, ZNF256, ZNF26, ZNF260, ZNF263, ZNF266, ZNF267, ZNF268, ZNF271P, ZNF274, ZNF276, ZNF276-AS1, ZNF277-AS1, ZNF28, ZNF280A, ZNF280B, ZNF280C,
ZNF280D, ZNF281, ZNF283, ZNF285, ZNF286A, ZNF286B, ZNF292, ZNF296, ZNF3, ZNF30, ZNF300, ZNF302, ZNF304, ZNF318, ZNF319, ZNF321P, ZNF324, ZNF324B, ZNF326, ZNF331, ZNF333, ZNF334, ZNF335, ZNF337-AS1, ZNF34,
ZNF341, ZNF343, ZNF345, ZNF346, ZNF35, ZNF350-AS1, ZNF354A, ZNF354B, ZNF358, ZNF362, ZNF365, ZNF37BP, ZNF382, ZNF383, ZNF384, ZNF385A, ZNF385B, ZNF385C, ZNF385D, ZNF391, ZNF394, ZNF395, ZNF397, ZNF398, ZNF407-AS1,
ZNF408, ZNF41, ZNF410, ZNF414, ZNF419, ZNF423, ZNF425, ZNF426, ZNF426-DT, ZNF428, ZNF429, ZNF43, ZNF430, ZNF431, ZNF432, ZNF433, ZNF433-AS1, ZNF436, ZNF436-AS1, ZNF438, ZNF44, ZNF441, ZNF442, ZNF443, ZNF444,
ZNF446, ZNF449, ZNF45, ZNF451, ZNF460, ZNF460-AS1, ZNF461, ZNF462, ZNF467, ZNF468, ZNF470-DT, ZNF473, ZNF48, ZNF483, ZNF484, ZNF485, ZNF487, ZNF488, ZNF490, ZNF493, ZNF500, ZNF501, ZNF503-AS2, ZNF506, ZNF507,
ZNF511, ZNF512, ZNF513, ZNF514, ZNF516, ZNF516-AS1, ZNF516-DT, ZNF517, ZNF518A, ZNF521, ZNF524, ZNF526, ZNF527, ZNF528, ZNF528-AS1, ZNF529, ZNF529-AS1, ZNF530, ZNF540, ZNF541, ZNF544, ZNF546, ZNF548, ZNF550, ZNF554,
ZNF556, ZNF557, ZNF560, ZNF561, ZNF561-AS1, ZNF563, ZNF565, ZNF566, ZNF567, ZNF568, ZNF569, ZNF56P, ZNF570, ZNF571, ZNF571-AS1, ZNF573, ZNF574, ZNF579, ZNF580, ZNF581, ZNF582, ZNF582-DT, ZNF583, ZNF584, ZNF585B,
ZNF586, ZNF587, ZNF587B, ZNF589, ZNF592, ZNF593, ZNF594, ZNF594-DT, ZNF597, ZNF598, ZNF605, ZNF606, ZNF606-AS1, ZNF607, ZNF608, ZNF609, ZNF610, ZNF611, ZNF613, ZNF614, ZNF615, ZNF616, ZNF618, ZNF619, ZNF620,
ZNF621, ZNF622, ZNF623, ZNF624, ZNF625, ZNF628, ZNF629, ZNF638, ZNF639, ZNF641, ZNF644, ZNF646, ZNF648, ZNF649, ZNF652, ZNF652-AS1, ZNF653, ZNF654, ZNF662, ZNF664, ZNF667, ZNF667-AS1, ZNF668, ZNF669, ZNF670,
ZNF670-ZNF695, ZNF672, ZNF674, ZNF675, ZNF680, ZNF682, ZNF684, ZNF687, ZNF687-AS1, ZNF688, ZNF689, ZNF691-DT, ZNF692, ZNF692-DT, ZNF695, ZNF697, ZNF699, ZNF7, ZNF700, ZNF702P, ZNF703, ZNF704, ZNF706, ZNF708, ZNF71,
ZNF710, ZNF713, ZNF714, ZNF718, ZNF721, ZNF736, ZNF738, ZNF74, ZNF740, ZNF746, ZNF749, ZNF75A, ZNF76, ZNF761, ZNF767P, ZNF768, ZNF77, ZNF770, ZNF771, ZNF774, ZNF775, ZNF776, ZNF778, ZNF778-DT, ZNF780A,
ZNF780B, ZNF781, ZNF784, ZNF785, ZNF786, ZNF789, ZNF79, ZNF790, ZNF790-AS1, ZNF791, ZNF792, ZNF793, ZNF799, ZNF8, ZNF8-DT, ZNF8-ERVK3-1, ZNF800, ZNF804B, ZNF805, ZNF808, ZNF81, ZNF821, ZNF823, ZNF827, ZNF83,
ZNF830, ZNF835, ZNF836, ZNF839, ZNF84, ZNF84-DT, ZNF843, ZNF845, ZNF85, ZNF850, ZNF850-DT, ZNF875, ZNF878, ZNF879, ZNF880, ZNF888, ZNF890P, ZNF891, ZNF892, ZNF90, ZNF91, ZNF92, ZNF93, ZNFX1, ZNG1B,
ZNG1E, ZNHIT3, ZNHIT6, ZNRD2, ZNRF1, ZNRF2, ZNRF3, ZP1, ZPBP, ZPLD2P, ZPR1, ZRANB2, ZRANB2-DT, ZRANB3, ZRSR2, ZSCAN10, ZSCAN12, ZSCAN16-AS1, ZSCAN2, ZSCAN20, ZSCAN21, ZSCAN23, ZSCAN25, ZSCAN26, ZSCAN29,
ZSCAN30, ZSCAN31, ZSCAN32, ZSCAN5A, ZSCAN5A-AS1, ZSCAN5C, ZSCAN9, ZSWIM1, ZSWIM4, ZSWIM7, ZSWIM8-AS1, ZSWIM9, ZW10, ZWILCH, ZWINT, ZXDC, ZYG11B, ZYX, ZZEF1, ZZZ3
